GO term: negative regulation of lens fiber cell differentiation
Species: Rattus norvegicus
Database: Gene Ontology annotations
Description: Any process that stops, prevents or reduces the frequency, rate or extent of lens fiber cell differentiation.
Identifier: GO:1902747
Synonyms: down regulation of lens fiber cell differentiation; down regulation of lens fibre cell differentiation; down-regulation of lens fiber cell differentiation; down-regulation of lens fibre cell differentiation; downregulation of lens fiber cell differentiation; downregulation of lens fibre cell differentiation
Parent terms: is a negative regulation of epithelial cell differentiation; is a negative regulation of multicellular organismal process; is a regulation of lens fiber cell differentiation
Regulates: negatively regulates lens fiber cell differentiation
Aspect: biological process
Evidence codes: IEA electronic annotation; ISO sequence orthology; ISS sequence or structural similarity

Genes annotated directly (6):
- Spry2 (sprouty RTK signaling antagonist 2): involved in, ISO
- Spry1 (sprouty RTK signaling antagonist 1): involved in, IEA; ISO
- Spred3 (sprouty-related, EVH1 domain containing 3): involved in, IEA; ISO
- Foxe3 (forkhead box E3): involved in, IEA; ISO; ISS PMID:16199865
- Spred1 (sprouty-related, EVH1 domain containing 1): involved in, IEA; ISO
- Spred2 (sprouty-related, EVH1 domain containing 2): involved in, ISS; IEA; ISO
